formaldehyde catabolic process
Homo sapiens, Gene Ontology annotations

The chemical reactions and pathways resulting in the breakdown of formaldehyde (methanal, H2C=O), the simplest aldehyde.

Identifier: GO:0046294
Synonyms: formaldehyde breakdown; formaldehyde catabolism; formaldehyde degradation; methanal catabolic process; methanal catabolism
Parent terms: is a small molecule catabolic process; is a aldehyde catabolic process; is a formaldehyde metabolic process; is a cellular detoxification of aldehyde
Aspect: biological process
Evidence codes: IBA biological aspect of ancestor; IEA electronic annotation

Genes annotated directly (3):
- ESD (esterase D): involved in, IEA
- ADH5 (alcohol dehydrogenase 5 (class III), chi polypeptide): involved in, IEA; IBA
- ADH4 (alcohol dehydrogenase 4 (class II), pi polypeptide): involved in, IBA
